# nitrate transmembrane transporter activity

Organism: Arabidopsis thaliana
Source: Gene Ontology annotations
Aspect: molecular function
Evidence codes: IBA biological aspect of ancestor; IDA direct assay; IEA electronic annotation; IGI genetic interaction; IMP mutant phenotype; TAS traceable author statement

Enables the transfer of nitrate ions (NO3-) from one side of a membrane to the other.

Genes annotated directly (14):
- NRT1.9 (Major facilitator superfamily protein): enables, IDA PMID:21571952
- AT5G62720 (Integral membrane HPP family protein): enables, IMP PMID:24904028
- AT3G21670 (Major facilitator superfamily protein): enables, IBA
- NRT2.4 (nitrate transporter 2.4): enables, IGI with NRT2:1 PMID:22227893; IEA; IBA
- WR3 (nitrate transmembrane transporter): enables, IMP PMID:16415212; IBA
- NRT1.1 (nitrate transporter 1.1): enables, IMP PMID:9844028; IBA
- NRT1.8 (NITRATE TRANSPORTER 1.8): enables, IDA PMID:20501909
- NRT1.5 (nitrate transporter 1.5): enables, IDA PMID:18780802
- NRT2:1 (nitrate transporter 2:1): enables, TAS PMID:16157886; IEA; IBA
- AT4G24715 (high-affinity nitrate transporter-like protein): enables, IBA
- CLC-A (chloride channel A): enables, IDA PMID:19261613
- NRT2.7 (high affinity nitrate transporter 2.7): enables, IDA PMID:17540716; IEA; IBA
- AT4G14358 (high affinity nitrate transporter): enables, IEA
- AT3G45680 (Major facilitator superfamily protein): enables, IDA PMID:26058834

Genes annotated directly: enables, IEA; IBA (4):
NRT2.2, NRT2.5, NRT2.6, NRT2.3

Shown not to apply (1):
- PTR2 (peptide transporter 2): enables, IDA PMID:15138259

Further genes annotated to more specific terms (13):
AT1G22570, NAXT1, AT1G22540, AT1G52190, NRT1.6, AT1G72125, AT1G22550, AT3G16180, CLC-B, NRT1.7, AT1G72130, AT1G72140, AT1G72120

Identifier: GO:0015112
Parent terms: is a transmembrane transporter activity
Child terms with annotated genes: high-affinity secondary active nitrite transmembrane transporter activity (3); low-affinity nitrate transmembrane transporter activity (11)
